Organism: Drosophila melanogaster
Source: Gene Ontology annotations
Aspect: biological process
Evidence codes: IBA biological aspect of ancestor; IDA direct assay; IEA electronic annotation; IMP mutant phenotype

Genes annotated directly (5):
- Arl8 (ADP ribosylation factor-like 8): involved in, IMP PMID:14871887; IMP PMID:15331635
- Top2 (Topoisomerase 2): involved in, IDA PMID:14600258; IDA PMID:14600262; IBA
- aurB (aurora B): involved in, IEA
- Cap-G (Chromosome associated protein G): involved in, IMP PMID:16272408
- glu (gluon): involved in, IMP PMID:16272408

Further genes annotated to more specific terms (94):
ncd cid sls feo Det wac mgr pav dgt6 msd5 Lhr Mad1 Slbp dgt3 Eb1 Kat60 Cap-D2 Cap-H2 Mzt1 Mis12 Cap-D3 Aladin sofe SMC2 Vhl
Spc25 ph-p Ndc80 polo Nnf1b dgt5 gammaTub23C corto RacGAP84C Orc2 Nnf1a CycB spas Zw10 cmet prod Cenp-C msd1 RecQ5 dgt4 His3.3B nudE borr mst Mink
Rok CycA vas pim dgt2 Orc5 pont Rpn10 Mgtor DCTN2-p50 luna Nuf2 spn-E Invadolysin barr CG13137 chb neb gammaTub37C His3.3A bel Yeti DCTN1-p150 msps btv
kl-2 Klp67A Sse ball Pp1-87B Su(var)2-HP2 tum Fign sau Klp61F aub thr Hmr aust Kmn1 CG42399 rod Incenp Dhc98D

GO term: sister chromatid segregation
The cell cycle process in which sister chromatids are organized and then physically separated and apportioned to two or more sets.
Identifier: GO:0000819
Parent terms: is a chromosome organization; is a nuclear chromosome segregation
Child terms with annotated genes: mitotic sister chromatid segregation (98); sister chromatid biorientation (2); meiotic sister chromatid segregation (4)
